T cell, Lung, Lung Squamous Cell Carcinoma
Homo sapiens, CellMarker 2.0

Cell Ontology: CL:0000084
Papers: Precision combination therapies based on recurrent oncogenic co-alterations. Cancer discovery 2022 (PMID 35412613)
Tissue: Lung
Condition: Lung Squamous Cell Carcinoma

Marker genes (2):
- CCR4 (C-C motif chemokine receptor 4): experiment (PMID 35412613)
- TNFRSF17 (TNF receptor superfamily member 17): experiment (PMID 35412613)
